Organism: Homo sapiens
Source: TransmiR v3, literature

Activated microRNAs (3):
- hsa-mir-133a1-1: human umbilical vein endothelial cells, Luciferase reporter assay; PMID 31254364
- hsa-mir-424: PMID 25336633
- hsa-mir-503: PMID 25336633

Transcription factor: MEF2C (myocyte enhancer factor 2C)
